Organism: Mus musculus
Source: miEAA, GO Annotations indirect mature

microRNAs (6):
- mmu-miR-24-3p
- mmu-miR-223-3p
- mmu-miR-344e-3p
- mmu-miR-344d-3p
- mmu-miR-410-3p
- mmu-miR-181a-5p

microRNA set: regulation of protein catabolic process at presynapse, modulating synaptic transmission (GO:0099575)
